Organism: Xenopus tropicalis
Source: Alliance of Genome Resources disease annotations
Evidence codes: IEA electronic annotation

Associated genes (1):
- scg5 (secretogranin V): implicated via orthology, IEA based on Scg5 (Mmu)

Disease: pituitary-dependent Cushing's disease
A disease of the PITUITARY GLAND characterized by the excess amount of ADRENOCORTICOTROPIC HORMONE secreted. This leads to hypersecretion of cortisol (HYDROCORTISONE) by the ADRENAL GLANDS resulting in CUSHING SYNDROME.
Identifier: DOID:3946
Synonyms: Cushing disease; inappropriate ACTH secretion syndrome; Inappropriate Adrenocorticotropic Hormone Secretion; overproduction of ACTH; Pituitary ACTH Hypersecretion; Pituitary Cushing Disease
Parent terms: is a hyperpituitarism
